Organism: Homo sapiens
Source: KEA3, The Kinase Library library
Content: substrates predicted from peptide-array kinase motifs

Predicted substrates (707):
PAGR1, MYOM1, EHD2, STRN4, XRCC6, CAST, MYBPC1, PELP1, PCNP, RCOR1, MED12L, SSRP1, CLNS1A, CASZ1, NOL12, PML, HPS5, SEC62, FBXO46, PGRMC1, TMX4, MAPK13, ITPRID2, MBD1, SEC31A,
NFKBIA, CETN2, MYOM2, MYH7, PEX19, SLC16A1, SUPT6H, ARHGEF26, RMDN3, ATG2B, CDC45, SPAG9, DCAF8, NCAPH2, RFC1, ADCY9, HDAC2, BRF1, PALS1, CNTROB, TJP1, EMD, MCM2, RBPJ, MASTL,
NACA, PACSIN3, RGPD4, GTF2I, RANBP2, EZR, NIPBL, ZMYND8, MAPK11, LSR, GOLIM4, BCL2L13, TCF20, DNAJC2, F5, BAZ1B, PRMT3, SETD1B, ICE1, GPRC5A, RELA, ERMAP, SART1, UBTF, MEF2B,
PSEN1, SEL1L, RETREG2, ANXA2, ZNF511-PRAP1, CDC37, ACIN1, UTP3, ITGA2, WDR75, GPATCH11, CCDC106, SNX19, HIRIP3, NPM3, POLR3GL, EIF5B, JUN, MRE11, HTATSF1, NEK1, NOP2, NEB, PRKAR1A, CDC42BPA,
NBN, AKNA, TPMT, CRAMP1, EPHB4, ZNF316, RXYLT1, STK4, ZBTB2, ABLIM3, KRI1, EIF3J, TTC7A, TUBB1, SUDS3, BTK, EP400, BAZ2A, GPATCH2, USP14, BZW1, ZBTB7A, ALMS1, PRPF40B, SVIL,
MRTO4, HSP90B1, HDAC1, MTRES1, PPP1R2B, STIMATE, SLF2, FKBP8, TGOLN2, EIF4G3, CCDC86, SLC4A2, RABGAP1L, TOP2A, HSD17B13, RFX3, RBM20, XPO4, ATN1, SENP2, TATDN2, EEF1E1, ZNF644, MPND, BECN1,
WASHC2C, RETREG3, MICALL2, DHX16, CHM, NEK3, UBR4, NOM1, HP1BP3, CTPS1, STK39, SSX7, ANKS3, NES, BZW2, DVL2, ARHGAP9, FTO, DCTN1, SLC9A5, LCP2, TUBB3, QSER1, KDM2A, CBL,
ERCC6, PDCL, KITLG, ANAPC5, PRPF38A, EEF1B2, TP53BP1, PRKAB1, PPP1R1B, CEP170, CCDC18, NOL10, MDC1, TCOF1, TSR1, CLCN7, IFI16, AFAP1, HNF1B, NCAPH, OSTF1, CAVIN4, MCRS1, MGA, KIF14,
AATF, STK3, SERBP1, STAT2, MKI67, SZT2, GBF1, HMGA2, SRPK1, ALKBH5, OSBPL10, CREBBP, HSP90AB1, USP34, PATJ, JRKL, EIF2B5, PJA2, SNIP1, NUCKS1, EPHA2, PURB, DEK, BRPF1, USP39,
HSP90AA1, YJU2, PHACTR4, DNTTIP2, CERS5, SACK1H, PABPC1L2B, ATP6V0A2, MIS18BP1, STBD1, PKP3, CHD7, PALMD, FTSJ3, AQR, PAK2, PGRMC2, XRN2, FBLN2, LIMCH1, SRCAP, AEBP2, SH3PXD2B, AKAP13, MAPK14,
DMXL1, PHF20L1, HJURP, WDHD1, PSMD2, MAPK9, PRPF40A, SLC35F6, SMARCA4, TTN, TEPSIN, RNF7, ATRX, AZI2, SPEN, GOLGB1, CDC34, TSC1, IGF2R, FRMD4A, ENAH, ZBTB3, INTS1, KCNMB4, MYH11,
IPO8, KIAA1328, FAM117A, TACC1, GPAM, WDR44, STIMATE-MUSTN1, CERS2, CC2D1A, NKAPD1, PLEKHM2, COPB1, TANK, PCNT, CABP1, POLR2M, PRRC2B, SNAPC5, SBF1, PRMT8, PHLDB1, PWP1, ANLN, NOAZFP, TYSND1,
VTN, SSH1, VPS13B, SMARCC1, GNL2, CLASP1, IGFBP5, GNL1, SURF6, KDM4C, TOP2B, MPHOSPH10, FTSJ1, ADNP, EIF4G2, XRCC4, KLHDC4, GEMIN5, SEC63, TMEM115, NRCAM, INO80, G3BP1, MRPS16, DIS3L2,
SPON1, RER1, PTK2, IRF5, BPTF, CLN3, DPY19L3, ABCC4, NAP1L1, PALM3, BCAR1, SF3B2, EIF3C, PRKAA1, PALM2AKAP2, RIC8A, CTTN, NACA2, DDX10, SPARCL1, ELOA, FAM174C, RREB1, EIF4A2, CERS6,
SON, PLCE1, MAP1A, RCOR3, LIG1, NUPR1, ANTXR1, IKBKB, AKAP1, BCLAF1, CCNH, XRCC1, MCTP2, SSX2, BRMS1, HOXC11, DPF3, PPP4R2, CREBZF, TICRR, DDX41, RRAGB, HS1BP3, SYNPO2, CTDP1,
MARCHF7, SF3B1, MLH1, LIN37, ANKHD1, MLPH, PRPF3, PPP1R7, RGPD1, TAOK3, ANK2, MSH6, SNAPC4, MECP2, PRKDC, LNPEP, SAFB2, RAPH1, FRA10AC1, ZRANB2, NCF1, RSF1, PRKAR1B, PES1, L1CAM,
MYBBP1A, CREB1, MATR3, CEP162, EIF1AD, NECTIN4, IKZF2, CAVIN1, PRKN, ZFC3H1, NAA10, COIL, CHRM2, CHD4, KDM5A, TADA3, SMARCAD1, CYTIP, HIVEP2, CNOT12, TMEM169, SCAF1, RBBP6, DCAF5, ATF7IP,
PLEKHH3, ANXA5, KIF26A, SENP6, SPECC1, TLN2, SPAG1, HDLBP, REEP3, ZNF121, MYLK, U2SURP, ARID4B, MIER1, TBX2, INO80B, PRUNE2, DAPP1, RPL22L1, ZNF618, HMOX2, MSL3, CHD2, WNK1, ILF2,
TRAF7, SETD1A, POGZ, JADE3, LARP7, OTUD4, KIF23, GAP43, TXNDC17, MAP4, NUCLEOLIN, IRX4, YLPM1, HSPH1, SMTNL2, CERS4, TBC1D2B, TFIP11, CAD, LAT2, CASP8AP2, MYO18B, ADRA2A, EPB41L3, VHL,
UHRF1, CRYBG1, RAD21, SCRIB, VAT1L, THAP12, MAPKBP1, PTRH2, GTPBP4, GRAMD4, ERCC6L2, TRMT112, CFTR, NEMF, SSX1, TNRC18, THRAP3, FAM169A, SCAF8, ERICH4, XPC, RPS18, MIER2, EIF5, PPP4R3B,
ANXA1, SHTN1, WASHC2A, ERBIN, SMC4, UVSSA, EIF3CL, PAXBP1, NKAP, ARFIP2, PIK3R1, BOD1L1, SH3PXD2A, SLC39A10, PA2G4, SNN, USP15, GON4L, SERINC1, WWC2, PHF14, INF2, SP100, DOP1B, ZNF777,
BRCA1, PODXL2, PTPN23, ILF3, NKX2-2, SLC18A1, TRIM25, EXO1, SH3BP1, ATAD5, GTF2F1, ST13, PIEZO2, RGPD3, SET, CARMIL1, DDX55, DDX20, POU2F1, ZC3H15, PABPC1L2A, RILP, ZMYM4, DDX21, DCK,
TOR3A, TFE3, POLL, MAD1L1, ZNF511, SNRNP70, BORCS8-MEF2B, EPB41L4A, ZNF202, WBP11, TRIP12, ALPK3, AHNAK, SDE2, WASHC3, IGF2BP2, LARP1, GCOM1, DHX57, TPR, ANXA6, ARID4A, CIRSR, G3BP2, PHF6,
ABCF1, CLASP2, PCLO, PPP1R2, MAFF, ZNF518A, PAPOLA, SSX2B, CENPU, NSD1, CCDC97, OGA, CLGN, RGPD2, BIVM-ERCC5, ENOX2, TJP2, ZDBF2, SFN, KNL1, SRRM1, CPD, ABCB6, USP16, USP42,
WAPL, OCRL, CHD3, SAFB, MDN1, FAM13A, PRDM16, RBM6, RPRD2, EIF6, ICAM3, CHAMP1, POLR2E, FAM174B, NOLC1, EIF3A, ANKRD11, MIER3, NPHP1, SAP30BP, PRR12, EIF4EBP1, PRMT6, DYNC2I1, ZEB1,
HDAC6, ADIPOR1, ZCRB1, ENTR1, KIF1B, NAP1L4, PPFIBP1, SMARCA2, CHGB, HOXC10, IWS1, NUP98, UBR5, GGNBP2, HERC2, PNISR, POP5, SLC6A15, NDUFB6, CEP97, ZNF106, SCFD1, TRIM33, AKAP8, SALL2,
DENND2B, VAMP8, MNMIP1, BRIP1, TP53I13, SLU7, SYNE2, NASP, PRAG1, RBM4, SSB, KAT6A, RBM25, LMOD1, NFATC4, BEND7, IRAG1, HRC, SMC6, NOP56, EIF2S2, BMS1, PGM1, RBM34, TRIP4,
SSX3, MAP1B, RUNDC1, PLCL1, MYBL2, MYH6, PCM1, VCP, WRAP53, ZC3H13, PHLDB2, ERCC5, RRP1B, GCFC2, CASC3, FAM177A1, MAGED4B, TRIM36, MON1A, CHD9, SKA3, SLC7A6OS, USP1, MAGED4, CKMT2,
MRPL1, APBA1, MAPK12, MAP3K1, CPSF2, GIT1, SF3A1

Kinase: ALK4 (activin A receptor type 1B)
